GO term: branched-chain amino acid biosynthetic process
Species: Candidozyma auris
Database: Gene Ontology annotations
Description: The chemical reactions and pathways resulting in the formation of amino acids containing a branched carbon skeleton, comprising isoleucine, leucine and valine.
Identifier: GO:0009082
Synonyms: branched chain family amino acid anabolism; branched chain family amino acid biosynthesis; branched chain family amino acid biosynthetic process; branched chain family amino acid formation; branched chain family amino acid synthesis
Parent terms: is a branched-chain amino acid metabolic process; is a carboxylic acid biosynthetic process
Child terms with annotated genes: L-leucine biosynthetic process (5); L-valine biosynthetic process (3); L-isoleucine biosynthetic process (5)
Aspect: biological process
Evidence codes: IEA electronic annotation

Genes annotated directly: acts upstream of or within, IEA (4):
- CJI97_003514
- CJI97_002682
- CJI97_004523
- CJI97_000020

Further genes annotated to more specific terms (8):
B9J08_002453, B9J08_002629, CJI97_004671, CJI97_003721, B9J08_000013, CJI97_003178, CJI97_000230, CJI97_001329
